Term: agammaglobulinemia
Species: Homo sapiens
Database: DISEASES (Jensen lab), knowledge channel; confidence from 1 to 5
Description: A B cell deficiency that is caused by a reduction in all types of gamma globulins.
Identifier: DOID:2583
Synonyms: agammaglobulinemias; hypogammaglobulinemia; hypogammaglobulinemias; mu heavy chain deficiency
Parent terms: is a monogenic disease; is a lymphoproliferative syndrome; is a B cell deficiency; is a blood protein disease
Child terms with annotated genes: common variable immunodeficiency (13); X-linked agammaglobulinemia (3); adenosine deaminase deficiency (1)

Genes annotated directly (2):
- SAA1 (serum amyloid A1): confidence 3, AmyCo
- SAA2 (serum amyloid A2): confidence 3, AmyCo

Genes annotated directly: confidence 5, MedlinePlus (14):
- BTK (Bruton tyrosine kinase)
- CD19 (CD19 molecule)
- CD81 (CD81 molecule)
- CR2 (complement C3d receptor 2)
- ICOS (inducible T cell costimulator)
- IKZF1 (IKAROS family zinc finger 1)
- IL21 (interleukin 21)
- LRBA (LPS responsive beige-like anchor protein)
- MS4A1 (membrane spanning 4-domains A1)
- NFKB1 (nuclear factor kappa B subunit 1)
- NFKB2 (nuclear factor kappa B subunit 2)
- PRKCD (protein kinase C delta)
- TNFRSF13B (TNF receptor superfamily member 13B)
- TNFRSF13C (TNF receptor superfamily member 13C)

Further genes annotated to more specific terms (1):
- ADA (adenosine deaminase)
